Organism: Candida tropicalis MYA-3404
Source: Gene Ontology annotations
Aspect: molecular function
Evidence codes: IEA electronic annotation

Genes annotated directly (1):
- HPD1 (Hpd1p): enables, IEA

GO term: 3-hydroxyisobutyrate dehydrogenase activity
Catalysis of the reaction: 3-hydroxy-2-methylpropanoate + NAD+ = 2-methyl-3-oxopropanoate + NADH + H+.
Identifier: GO:0008442
Parent terms: is a oxidoreductase activity, acting on the CH-OH group of donors, NAD or NADP as acceptor
